Organism: Drosophila melanogaster
Source: FlyEnrichr library Anatomy GeneRIF
Set type: genes linked to the term through PubMed papers that mention both

Genes (10):
ed dpp dl sog Med D N Mad zld bcd

Gene list: neurogenic region
